GO term: 7-beta-hydroxysteroid dehydrogenase (NADP+) activity
Species: Bos taurus
Database: Gene Ontology annotations
Description: Catalysis of the reaction: a 7-beta-hydroxysteroid + NADP+ = a 7-oxosteroid + NADPH + H+.
Identifier: GO:0047022
Parent terms: is a steroid dehydrogenase activity, acting on the CH-OH group of donors, NAD or NADP as acceptor
Aspect: molecular function
Evidence codes: IEA electronic annotation; ISS sequence or structural similarity

Genes annotated directly (2):
- HSD11B2 (hydroxysteroid 11-beta dehydrogenase 2): enables, IEA; ISS (has input 7beta-hydroxycholesterol; has output 7-ketocholesterol; part of positive regulation of smoothened signaling pathway)
- HSD11B1 (hydroxysteroid 11-beta dehydrogenase 1): enables, IEA
